Disease: primary ovarian insufficiency
Species: Saccharomyces cerevisiae S288C
Database: Alliance of Genome Resources disease annotations
Description: An ovarian disease where ovaries do not produce estrogen despite high levels of circulating gonadotropins in women under 40.
Identifier: DOID:5426
Synonyms: gonadotropin resistant ovary syndrome; INHERITED PRIMARY OVARIAN FAILURE; POF; premature ovarian failure; premature ovarian insufficiency; resistant ovary syndrome
Parent terms: is a Primary Ovarian Failure
Child terms with annotated genes: primary ovarian insufficiency 2A (1); primary ovarian insufficiency 3 (1); primary ovarian insufficiency 8 (1); primary ovarian insufficiency 9 (1); primary ovarian insufficiency 11 (1); primary ovarian insufficiency 13 (1); primary ovarian insufficiency 15 (1)
Evidence codes: IEA electronic annotation; IMP mutant phenotype; ISS sequence or structural similarity

Associated genes (17):
- BNI1 (formin BNI1): implicated via orthology, IEA based on DIAPH2 (Hsa)
- CDC48 (AAA family ATPase CDC48): implicated via orthology, IEA based on TER94 (Dme)
- DIS3 (exosome catalytic subunit DIS3): implicated via orthology, IEA based on DIS3 (Hsa), Dis3 (Dme) | implicated, IMP PMID:39400047; ISS based on DIS3 (Hsa) PMID:39400047
- EXO1 (Rad2 family nuclease EXO1): implicated, IMP PMID:32772095; ISS based on EXO1 (Hsa) PMID:32772095
- MIP1 (DNA-directed DNA polymerase gamma MIP1): implicated via orthology, IEA based on POLG (Hsa)
- MLH1 (mismatch repair ATPase MLH1): implicated, IMP PMID:32772095; ISS based on MLH1 (Hsa) PMID:32772095
- MSH2 (mismatch repair ATPase MSH2): implicated, IMP PMID:32772095; ISS based on MSH2 (Hsa) PMID:32772095
- MSH4 (MutS family protein MSH4): implicated via orthology, IEA based on MSH4 (Hsa)
- MSH5 (MutS family protein MSH5): implicated, IMP PMID:32772095; ISS based on MSH5 (Hsa) PMID:32772095
- MSH6 (mismatch repair ATPase MSH6): implicated, IMP PMID:32772095; ISS based on MSH6 (Hsa) PMID:32772095
- MSN5 (karyopherin MSN5): implicated via orthology, IEA based on XPO5 (Hsa)
- PFS2 (cleavage polyadenylation factor subunit PFS2): implicated via orthology, IEA based on Wdr33 (Dme)
- RAD51 (recombinase RAD51): implicated, IMP PMID:32772095; ISS based on RAD51 (Hsa) PMID:32772095
- RMI1 (Rmi1p): implicated, IMP PMID:32772095; ISS based on RMI1 (Hsa) PMID:32772095
- RPC25 (DNA-directed RNA polymerase III subunit RPC25): implicated via orthology, IEA based on Polr3h (Mmu)
- RRP6 (exosome nuclease subunit RRP6): implicated via orthology, IEA based on Exosc10 (Mmu)
- UBP10 (ubiquitin-specific protease UBP10): implicated via orthology, IEA based on scny (Dme)

Further genes annotated to more specific terms (5):
HFM1 IRR1 HCM1 RAD26 MPH1
